Organism: Homo sapiens
Source: Harmonizome dataset HMDB Metabolites of Enzymes
Set type: metabolite
Association: protein-metabolite associations by manual literature curation
Measurement: association by literature curation

Genes (34):
APOA1, APOA4, APOA5, APOB, APOC3, APOE, CD36, CEL, CES1, CETP, CPT1A, CPT1B, CPT2, DGAT1, DGAT2, LIPA, LIPC, LIPE, LIPF, LIPG, LPL, MGLL, MOGAT1, MOGAT2, MOGAT3,
MTTP, P4HB, PLB1, PNLIP, PNLIPRP1, PNLIPRP2, PNPLA3, PNPLA4, SLC27A1

Set: TG(18:1(11Z)/20:1(11Z)/22:4(7Z,10Z,13Z,16Z))
Link: http://www.hmdb.ca/metabolites/HMDB49315
